# PMC10134361-CAM4-12-8083-s004.docx-0-CTCF CTCF

Organism: Homo sapiens
Source: Enrichr library Rummagene transcription factors
Set type: gene sets mined from supplementary tables of open-access papers
Resource: https://rummagene.com/

Genes (42):
CTLA4, ERBIN, DOT1L, CUL3, CYP2C9, CYP2C19, DENND1A, DPYD, EPHA3, ERBB3, DDR2, CYP19A1, CYP2D7, EPHA5, CYSLTR2, DUSP2, DAXX, CUX1, CYP2A7, DICER1, EPAS1, EIF1AY, CTNNB1, CYP2C18, CYLD,
DLL3, CYP3A5, EPCAM, DHFR2, CYP2A6, ERBB2, CYP2B6, EGFR, DHFR, EP300, DTL, CYP2A13, CXCR4, EPHA2, DNMT3A, CYP2D6, EIF1AX

Study: PMC10134361
